GO term: positive regulation of vascular endothelial growth factor production
Species: Danio rerio
Database: Gene Ontology annotations
Description: Any process that increases or activates the frequency, rate, or extent of production of vascular endothelial growth factor.
Identifier: GO:0010575
Parent terms: is a positive regulation of cytokine production; is a regulation of vascular endothelial growth factor production
Regulates: positively regulates vascular endothelial growth factor production
Aspect: biological process
Evidence codes: IBA biological aspect of ancestor; IMP mutant phenotype

Genes annotated directly (2):
- mt2 (metallothionein 2): acts upstream of or within, IMP PMID:26198291
- sulf2a (sulfatase 2a): involved in, IBA
